Organism: Rattus norvegicus
Source: miEAA, GO Annotations mature

microRNAs (10):
- rno-miR-1-3p
- rno-miR-106b-5p
- rno-miR-133a-3p
- rno-miR-145-5p
- rno-miR-199a-3p
- rno-miR-19b-3p
- rno-miR-20a-5p
- rno-miR-21-5p
- rno-miR-214-3p
- rno-miR-30e-5p

microRNA set: negative regulation of cardiac muscle cell apoptotic process (GO:0010667)
